Organism: Homo sapiens
Source: Alliance of Genome Resources disease annotations
Evidence codes: IAGP association of genotype and phenotype

Associated genes (1):
- CDSN (corneodesmosin): implicated, IAGP

Disease: hypotrichosis 2
A hypotrichosis that has material basis in a autosomal dominant mutation of the CDSN gene on chromosome 6p21.33.
Identifier: DOID:0110699
Synonyms: HTSS; HTSS1; hypotrichosis simplex of scalp; hypotrichosis simplex of the scalp 1; hypotrichosis, Spanish type; HYPT2
Parent terms: is a autosomal dominant disease; is a hypotrichosis
